# Parkinson's disease 15

Organism: Xenopus laevis
Source: Alliance of Genome Resources disease annotations
Evidence codes: IEA electronic annotation

An early-onset Parkinson's disease that has material basis in mutation in the FBXO7 gene on chromosome 22q12.3.

Associated genes (2):
- fbxo7.L (F-box protein 7 L homeolog): implicated via orthology, IEA based on FBXO7 (Hsa)
- fbxo7.S (F-box protein 7 S homeolog): implicated via orthology, IEA based on FBXO7 (Hsa)

Identifier: DOID:0060372
Synonyms: autosomal recessive early-onset Parkinson's disease 15; autosomal recessive early-onset Parkinson disease 15; pallido-pyramidal disease; pallido-pyramidal syndrome; pallidopyramidal syndrome; PARK15
Parent terms: is a autosomal recessive disease; is a early-onset Parkinson's disease; is a syndrome; is a blepharospasm
